# neurodevelopmental disorder with spasticity and poor growth

Organism: Rattus norvegicus
Source: Alliance of Genome Resources disease annotations
Evidence codes: IEA electronic annotation

An autosomal recessive intellectual developmental disorder characterized by axial hypotonia, delayed psychomotor development, poor feeding, and failure to thrive with onset in early infancy that has material basis in homozygous mutation in the UFC1 gene on chromosome 1q23.

Associated genes (1):
- Ufc1 (ubiquitin-fold modifier conjugating enzyme 1): implicated via orthology, IEA based on UFC1 (Hsa), Ufc1 (Dme)

Identifier: DOID:0070421
Synonyms: NEDSG; UFC1-RELATED CONDITION
Parent terms: is a autosomal recessive intellectual developmental disorder; is a Growth Disorders; is a Muscle Spasticity
